Organism: Mus musculus
Source: Gene Ontology annotations
Aspect: biological process
Evidence codes: IEA electronic annotation; IMP mutant phenotype; ISO sequence orthology

Genes annotated directly (4):
- Gsk3b (glycogen synthase kinase 3 beta): involved in, ISO
- Sigmar1 (sigma non-opioid intracellular receptor 1): involved in, IEA
- Pitx3 (paired-like homeodomain transcription factor 3): involved in, IEA
- Atp1a3 (ATPase, Na+/K+ transporting, alpha 3 polypeptide): acts upstream of or within, IMP PMID:20850480

GO term: response to methamphetamine hydrochloride
Any process that results in a change in state or activity of a cell or an organism (in terms of movement, secretion, enzyme production, gene expression, etc.) as a result of a methamphetamine hydrochloride stimulus.
Identifier: GO:1904313
Synonyms: response to methamphetamine HCL
Parent terms: is a response to amine
